Organism: Mus musculus
Source: Gene Ontology annotations
Aspect: biological process
Evidence codes: IDA direct assay; IEA electronic annotation; IMP mutant phenotype; ISO sequence orthology

Genes annotated directly (3):
- Dbn1 (drebrin 1): acts upstream of or within, IMP PMID:15084279
- Gja1 (gap junction protein, alpha 1): acts upstream of or within, IDA PMID:15084279
- Gja5 (gap junction protein, alpha 5): involved in, ISO; IEA

GO term: cell communication by chemical coupling
The process that mediates signaling interactions between one cell and another cell by the transfer of small, water-soluble molecules or metabolites between their adjacent cytoplasms via intercellular protein channels.
Identifier: GO:0010643
Parent terms: is a cell communication
